Organism: Bos taurus
Source: Gene Ontology annotations
Aspect: biological process
Evidence codes: IBA biological aspect of ancestor; IEA electronic annotation; ISS sequence or structural similarity

Genes annotated directly (4):
- ADRM1: involved in, ISS
- POMP: involved in, IEA; IBA
- PSMD11: involved in, ISS
- PSMG2: involved in, IBA

Genes annotated directly: involved in, IEA (6):
PSMG3, PSMD5, ECPAS, SEM1, PSMG4, PSMG1

Further genes annotated to more specific terms (2):
PSMD10, PSMD9

GO term: proteasome assembly
The aggregation, arrangement and bonding together of a mature, active proteasome complex.
Identifier: GO:0043248
Synonyms: proteasome complex assembly; proteasome maturation
Parent terms: is a protein-containing complex assembly
Child terms with annotated genes: proteasome regulatory particle assembly (3); proteasome core complex assembly (1)
